# regulation of establishment of protein localization to telomere

Organism: Rattus norvegicus
Source: Gene Ontology annotations
Aspect: biological process
Evidence codes: ISO sequence orthology

Any process that modulates the frequency, rate or extent of the directed movement of a protein to a specific location in the telomeric region of a chromosome.

Genes annotated directly (2):
- Usp7 (ubiquitin specific peptidase 7): involved in, ISO
- Acd (ACD, shelterin complex subunit and telomerase recruitment factor): involved in, ISO

Further genes annotated to more specific terms (4):
- Cct6a (chaperonin containing TCP1 subunit 6A)
- Tcp1 (t-complex 1)
- Terf1 (telomeric repeat binding factor 1)
- Wrap53 (WD repeat containing, antisense to TP53)

Identifier: GO:0070203
Synonyms: regulation of establishment of protein localisation to telomere
Parent terms: is a regulation of establishment of protein localization to chromosome
Regulates: regulates establishment of protein localization to telomere
Child terms with annotated genes: negative regulation of establishment of protein localization to telomere (1); positive regulation of establishment of protein localization to telomere (3)
